congenital stationary night blindness
Homo sapiens, Harmonizome dataset DISEASES Curated Gene-Disease Association Evidence Scores

A night blindness that is characterized by hemeralopia with a moderate loss of visual acuity and caused by defective photoreceptor-to-bipolar cell signaling with common ERG findings of reduced or absent b-waves and generally normal a-waves. (Human Disease Ontology, DOID_0050534)

Set type: disease
Association: gene-disease associations by integrating evidence from manual literature curation
Measurement: association by literature curation

Genes (13):
CABP4, CACNA1F, GNAT1, GPR179, GRK1, GRM6, LRIT3, NYX, PDE6B, RHO, SAG, SLC24A1, TRPM1
